protein depolymerization (GO:0051261)
Homo sapiens, miEAA, GO Annotations indirect mature

microRNAs (26):
hsa-miR-124-3p, hsa-miR-125b-5p, hsa-miR-128-3p, hsa-miR-155-5p, hsa-miR-19a-3p, hsa-miR-19b-3p, hsa-miR-216a-3p, hsa-miR-25-3p, hsa-miR-32-5p, hsa-miR-363-3p, hsa-miR-367-3p, hsa-miR-3681-3p, hsa-miR-488-3p, hsa-miR-5094, hsa-miR-5186, hsa-miR-526b-5p, hsa-miR-548m, hsa-miR-5681a, hsa-miR-6730-5p, hsa-miR-6780a-3p, hsa-miR-6881-3p, hsa-miR-7111-3p, hsa-miR-877-3p, hsa-miR-92a-3p, hsa-miR-92b-3p,
hsa-miR-935
